hypoplasia
Homo sapiens, Harmonizome dataset GeneRIF Biological Term Annotations

Set type: biological term
Association: gene-biological term associations from literature-supported statements describing functions of genes
Measurement: association by literature curation

Genes (54):
HESX1 CYP26B1 PAX8 TBX15 NR0B1 TSHR GSC LHCGR EN2 FREM1 RUNX2 OTX2 ATOH7 TUBA8 RMRP TUBB3 PAX2 FOXC2 STRA6 PAX6 SHH SOX2 VRK1 GHRL NR2E1
SLC6A4 MECP2 PMM2 BBS4 SOX10 C12orf57 L1CAM TSEN54 RARS2 EXOSC3 NKX2-5 ACD YWHAE GDF5 SRD5A3 CASK MC2R TUBA1A SLC38A8 SOX3 TUBB2B NR5A1 SBDS PORCN VLDLR
NF1 OCA2 AMPD2 POMT2
